Organism: Caenorhabditis elegans
Source: TransmiR v3, ChIP-seq

Level 1: binding at a predicted promoter (5):
- cel-mir-5547
- cel-mir-55b
- cel-mir-249
- cel-mir-239a
- cel-mir-356a

Level 2: binding at a promoter supported by high-throughput data (1):
- cel-mir-79

Transcription factor: elt-1 (GATA-type domain-containing protein;Transcription factor elt-1)
